Organism: Homo sapiens
Source: Orphanet rare diseases and associated genes

Associated genes (1):
- SLC1A3 (solute carrier family 1 member 3): disease-causing germline mutation(s), PMID:19139306

Disease: Episodic ataxia type 6
Episodic ataxia type 6 (EA6) is an exceedingly rare form of Hereditary episodic ataxia with varying degrees of ataxia and associated findings including slurred speech, headache, confusion and hemiplegia.
Identifier: ORPHA:209967
Parent terms: is a Hereditary episodic ataxia
